Organism: Homo sapiens
Source: miEAA, GO Annotations indirect mature

microRNAs (587):
hsa-miR-576-3p, hsa-miR-208b-5p, hsa-miR-6888-3p, hsa-miR-5699-3p, hsa-miR-6781-5p, hsa-miR-331-3p, hsa-miR-4789-3p, hsa-miR-326, hsa-miR-1262, hsa-miR-6849-3p, hsa-miR-550a-5p, hsa-miR-363-3p, hsa-miR-3661, hsa-miR-744-3p, hsa-miR-485-5p, hsa-miR-24-1-5p, hsa-miR-6504-3p, hsa-let-7d-5p, hsa-miR-338-3p, hsa-miR-141-5p, hsa-miR-384, hsa-miR-122b-5p, hsa-miR-6505-3p, hsa-miR-877-3p, hsa-miR-5189-5p,
hsa-miR-4796-3p, hsa-miR-4633-3p, hsa-miR-211-5p, hsa-miR-381-3p, hsa-miR-197-3p, hsa-miR-6826-3p, hsa-miR-6816-5p, hsa-miR-6746-3p, hsa-miR-4667-3p, hsa-miR-6726-5p, hsa-miR-484, hsa-miR-4490, hsa-miR-450a-2-3p, hsa-miR-4533, hsa-miR-199a-5p, hsa-miR-6772-3p, hsa-miR-378d, hsa-miR-6809-3p, hsa-let-7f-5p, hsa-miR-5591-3p, hsa-miR-29a-3p, hsa-miR-6512-3p, hsa-miR-7106-3p, hsa-miR-218-5p, hsa-miR-4503,
hsa-miR-155-5p, hsa-miR-5680, hsa-miR-106a-5p, hsa-miR-519d-3p, hsa-miR-8073, hsa-miR-147a, hsa-miR-6780a-3p, hsa-miR-4510, hsa-miR-2114-3p, hsa-miR-6824-3p, hsa-miR-7-2-3p, hsa-miR-6133, hsa-miR-6884-5p, hsa-miR-9-5p, hsa-miR-627-3p, hsa-miR-1294, hsa-miR-202-3p, hsa-miR-6745, hsa-miR-1273h-3p, hsa-miR-134-3p, hsa-miR-3646, hsa-miR-626, hsa-miR-190a-3p, hsa-let-7g-5p, hsa-miR-1252-5p,
hsa-miR-378i, hsa-miR-622, hsa-miR-939-3p, hsa-miR-6511a-3p, hsa-miR-3187-5p, hsa-miR-5010-3p, hsa-miR-7844-5p, hsa-miR-1206, hsa-miR-4632-3p, hsa-miR-6792-3p, hsa-miR-132-3p, hsa-miR-6740-5p, hsa-miR-3919, hsa-miR-4700-3p, hsa-miR-4301, hsa-miR-4768-5p, hsa-miR-1908-5p, hsa-miR-8068, hsa-miR-27b-3p, hsa-miR-6817-3p, hsa-miR-5698, hsa-miR-7703, hsa-miR-363-5p, hsa-miR-96-5p, hsa-miR-19a-3p,
hsa-miR-6769a-5p, hsa-miR-23a-3p, hsa-miR-15a-5p, hsa-miR-215-5p, hsa-miR-3188, hsa-miR-548ae-3p, hsa-miR-125a-3p, hsa-miR-4728-5p, hsa-miR-324-3p, hsa-miR-3184-5p, hsa-miR-30a-3p, hsa-miR-4300, hsa-miR-142-5p, hsa-miR-92a-2-5p, hsa-miR-2052, hsa-miR-3650, hsa-miR-122-5p, hsa-miR-98-3p, hsa-miR-328-3p, hsa-miR-3126-5p, hsa-miR-8066, hsa-miR-342-3p, hsa-miR-4284, hsa-miR-6870-5p, hsa-miR-6862-3p,
hsa-miR-6076, hsa-miR-98-5p, hsa-miR-6880-5p, hsa-miR-19b-2-5p, hsa-miR-548ah-3p, hsa-miR-6773-3p, hsa-miR-4443, hsa-miR-4691-5p, hsa-miR-3929, hsa-miR-483-5p, hsa-miR-4433a-3p, hsa-miR-615-3p, hsa-miR-4697-5p, hsa-miR-1237-5p, hsa-miR-6781-3p, hsa-miR-3928-3p, hsa-miR-378h, hsa-miR-335-3p, hsa-miR-6724-5p, hsa-miR-378a-3p, hsa-let-7a-3p, hsa-miR-5692a, hsa-miR-186-3p, hsa-miR-619-3p, hsa-miR-3664-3p,
hsa-miR-24-3p, hsa-miR-6732-3p, hsa-miR-4519, hsa-miR-335-5p, hsa-miR-4768-3p, hsa-miR-637, hsa-miR-766-3p, hsa-miR-320a-3p, hsa-miR-4722-3p, hsa-miR-6764-3p, hsa-miR-198, hsa-miR-6831-3p, hsa-miR-548aq-3p, hsa-miR-2113, hsa-miR-670-3p, hsa-miR-586, hsa-miR-193a-3p, hsa-miR-4500, hsa-miR-221-5p, hsa-miR-32-5p, hsa-miR-3690, hsa-miR-641, hsa-miR-6877-3p, hsa-miR-23a-5p, hsa-miR-106b-3p,
hsa-miR-302f, hsa-miR-6893-5p, hsa-miR-561-3p, hsa-miR-4684-3p, hsa-miR-541-3p, hsa-miR-149-5p, hsa-miR-4698, hsa-miR-4448, hsa-miR-3170, hsa-miR-378e, hsa-miR-6860, hsa-miR-1185-2-3p, hsa-miR-3973, hsa-miR-7111-5p, hsa-miR-650, hsa-miR-3127-3p, hsa-miR-221-3p, hsa-miR-93-5p, hsa-miR-3606-3p, hsa-miR-8060, hsa-miR-3121-3p, hsa-miR-196b-5p, hsa-miR-6731-5p, hsa-miR-548v, hsa-miR-4797-5p,
hsa-miR-6808-5p, hsa-miR-4778-3p, hsa-miR-149-3p, hsa-miR-513a-3p, hsa-miR-545-5p, hsa-miR-6130, hsa-miR-3175, hsa-miR-4639-5p, hsa-miR-3664-5p, hsa-let-7e-5p, hsa-miR-342-5p, hsa-miR-214-3p, hsa-miR-17-5p, hsa-miR-767-5p, hsa-miR-3140-3p, hsa-miR-6747-5p, hsa-miR-708-5p, hsa-miR-574-5p, hsa-miR-4464, hsa-miR-589-3p, hsa-miR-92a-3p, hsa-miR-320c, hsa-miR-501-5p, hsa-miR-5681a, hsa-miR-3672,
hsa-miR-5196-5p, hsa-miR-548bb-3p, hsa-miR-135b-5p, hsa-miR-2467-5p, hsa-miR-7-1-3p, hsa-miR-548ar-3p, hsa-miR-3975, hsa-miR-4731-5p, hsa-miR-944, hsa-miR-219a-2-3p, hsa-miR-6734-5p, hsa-miR-3153, hsa-miR-6509-3p, hsa-miR-3185, hsa-miR-4640-3p, hsa-miR-4775, hsa-miR-4316, hsa-miR-6834-5p, hsa-miR-6129, hsa-miR-378b, hsa-miR-34a-5p, hsa-miR-183-5p, hsa-miR-6882-3p, hsa-miR-513c-3p, hsa-miR-130b-5p,
hsa-miR-506-3p, hsa-miR-4260, hsa-miR-1271-5p, hsa-miR-4726-5p, hsa-miR-129-5p, hsa-miR-6821-5p, hsa-let-7b-5p, hsa-miR-4701-3p, hsa-miR-4709-5p, hsa-miR-7856-5p, hsa-miR-532-5p, hsa-miR-612, hsa-miR-4283, hsa-miR-6823-3p, hsa-miR-1297, hsa-miR-101-3p, hsa-miR-3120-3p, hsa-miR-4676-3p, hsa-miR-422a, hsa-miR-8063, hsa-miR-1238-3p, hsa-miR-3180, hsa-miR-6737-5p, hsa-miR-3685, hsa-miR-4789-5p,
hsa-miR-633, hsa-miR-29c-3p, hsa-miR-6802-3p, hsa-miR-590-3p, hsa-miR-3915, hsa-miR-548t-5p, hsa-miR-4692, hsa-miR-3606-5p, hsa-miR-25-3p, hsa-miR-3617-5p, hsa-miR-148a-3p, hsa-miR-548aj-3p, hsa-miR-4302, hsa-miR-20b-5p, hsa-miR-3612, hsa-let-7c-5p, hsa-miR-215-3p, hsa-miR-6804-3p, hsa-miR-18a-3p, hsa-miR-93-3p, hsa-miR-137-3p, hsa-miR-378c, hsa-miR-548x-3p, hsa-miR-6511b-3p, hsa-miR-642a-5p,
hsa-miR-7849-3p, hsa-miR-6855-5p, hsa-miR-6755-3p, hsa-miR-21-5p, hsa-miR-5011-5p, hsa-miR-920, hsa-miR-548e-3p, hsa-miR-1180-3p, hsa-miR-6895-5p, hsa-miR-4268, hsa-miR-4795-3p, hsa-miR-8079, hsa-miR-127-3p, hsa-miR-942-5p, hsa-miR-4717-3p, hsa-miR-661, hsa-miR-6784-3p, hsa-miR-6769b-5p, hsa-miR-4488, hsa-miR-6846-5p, hsa-miR-3195, hsa-miR-4668-5p, hsa-miR-4748, hsa-miR-6792-5p, hsa-miR-16-5p,
hsa-miR-7159-3p, hsa-miR-95-5p, hsa-miR-1827, hsa-miR-4536-5p, hsa-miR-4290, hsa-miR-510-3p, hsa-miR-7110-3p, hsa-miR-625-3p, hsa-miR-3658, hsa-miR-6832-3p, hsa-miR-6819-5p, hsa-miR-510-5p, hsa-miR-3156-3p, hsa-miR-192-5p, hsa-miR-892c-3p, hsa-miR-6501-3p, hsa-miR-4477a, hsa-miR-567, hsa-miR-144-3p, hsa-miR-6499-3p, hsa-miR-6794-5p, hsa-miR-6875-3p, hsa-miR-660-5p, hsa-miR-4659b-3p, hsa-miR-511-3p,
hsa-miR-4774-3p, hsa-miR-4753-3p, hsa-miR-466, hsa-miR-4643, hsa-miR-3681-3p, hsa-let-7f-2-3p, hsa-miR-6727-3p, hsa-miR-1321, hsa-miR-3609, hsa-miR-660-3p, hsa-miR-5193, hsa-miR-3136-3p, hsa-miR-181d-5p, hsa-miR-6883-5p, hsa-miR-631, hsa-miR-520g-3p, hsa-miR-548az-5p, hsa-miR-6793-3p, hsa-miR-300, hsa-miR-31-5p, hsa-miR-5197-5p, hsa-miR-19b-1-5p, hsa-miR-760, hsa-miR-3925-3p, hsa-miR-6508-3p,
hsa-miR-26b-5p, hsa-miR-19b-3p, hsa-miR-5572, hsa-miR-4478, hsa-miR-4487, hsa-miR-125b-5p, hsa-miR-7160-3p, hsa-miR-367-3p, hsa-miR-2682-3p, hsa-miR-6780b-5p, hsa-miR-508-5p, hsa-miR-6819-3p, hsa-miR-19a-5p, hsa-miR-7155-3p, hsa-miR-4659a-3p, hsa-miR-4297, hsa-miR-324-5p, hsa-miR-4797-3p, hsa-miR-138-2-3p, hsa-miR-100-3p, hsa-miR-6516-3p, hsa-miR-4664-5p, hsa-miR-302a-5p, hsa-miR-6864-3p, hsa-miR-375-3p,
hsa-miR-6812-5p, hsa-miR-654-5p, hsa-miR-558, hsa-miR-548d-3p, hsa-miR-106b-5p, hsa-miR-30a-5p, hsa-miR-26a-5p, hsa-miR-6500-5p, hsa-miR-6848-5p, hsa-miR-4755-3p, hsa-miR-181a-2-3p, hsa-miR-8085, hsa-miR-223-5p, hsa-miR-145-5p, hsa-miR-3139, hsa-miR-4774-5p, hsa-miR-423-5p, hsa-miR-608, hsa-miR-6756-3p, hsa-miR-15b-5p, hsa-miR-548z, hsa-miR-495-3p, hsa-miR-4468, hsa-miR-675-5p, hsa-miR-7160-5p,
hsa-miR-548j-3p, hsa-miR-452-5p, hsa-miR-4756-5p, hsa-miR-339-5p, hsa-miR-10b-5p, hsa-miR-4666a-3p, hsa-miR-6864-5p, hsa-miR-193b-3p, hsa-miR-6127, hsa-miR-153-5p, hsa-miR-3124-3p, hsa-miR-182-5p, hsa-miR-520h, hsa-miR-92b-3p, hsa-miR-6733-5p, hsa-miR-483-3p, hsa-miR-1279, hsa-miR-6785-5p, hsa-miR-2355-5p, hsa-miR-1285-3p, hsa-miR-5696, hsa-miR-23b-5p, hsa-miR-33a-3p, hsa-miR-4732-3p, hsa-miR-124-3p,
hsa-miR-4739, hsa-miR-7706, hsa-miR-4271, hsa-miR-532-3p, hsa-miR-3679-3p, hsa-miR-4446-5p, hsa-miR-4725-3p, hsa-miR-3667-3p, hsa-miR-5683, hsa-miR-921, hsa-miR-8057, hsa-miR-141-3p, hsa-miR-1252-3p, hsa-miR-4651, hsa-miR-4793-3p, hsa-miR-548f-3p, hsa-miR-664b-3p, hsa-miR-7154-5p, hsa-miR-7154-3p, hsa-miR-5697, hsa-miR-873-3p, hsa-miR-548am-3p, hsa-miR-1229-3p, hsa-miR-4455, hsa-miR-4502,
hsa-miR-4652-3p, hsa-miR-423-3p, hsa-miR-6720-5p, hsa-miR-940, hsa-miR-27a-3p, hsa-miR-186-5p, hsa-miR-6736-3p, hsa-miR-7847-3p, hsa-miR-606, hsa-miR-579-3p, hsa-miR-1-3p, hsa-miR-9-3p, hsa-miR-6873-3p, hsa-miR-7977, hsa-miR-6818-5p, hsa-miR-6510-3p, hsa-miR-223-3p, hsa-miR-5007-3p, hsa-miR-526b-3p, hsa-miR-20a-5p, hsa-miR-181b-5p, hsa-miR-4465, hsa-miR-1277-5p, hsa-miR-1470, hsa-miR-222-3p,
hsa-miR-5582-3p, hsa-miR-548h-3p, hsa-miR-8062, hsa-miR-219b-3p, hsa-miR-512-5p, hsa-miR-2467-3p, hsa-miR-6816-3p, hsa-miR-7114-5p, hsa-miR-548a-3p, hsa-miR-548ac, hsa-miR-10a-5p, hsa-miR-1236-3p, hsa-miR-216a-3p, hsa-miR-126-5p, hsa-miR-4482-3p, hsa-miR-3943, hsa-miR-181a-5p, hsa-miR-7515, hsa-miR-4743-3p, hsa-miR-4716-3p, hsa-miR-5087, hsa-miR-1203, hsa-miR-1304-5p, hsa-miR-548ah-5p, hsa-miR-4458,
hsa-miR-6876-3p, hsa-miR-6875-5p, hsa-miR-1228-3p, hsa-let-7f-1-3p, hsa-miR-6747-3p, hsa-miR-1226-5p, hsa-miR-5581-5p, hsa-let-7a-5p, hsa-miR-617, hsa-miR-3160-3p, hsa-miR-4272, hsa-miR-6797-3p, hsa-miR-2115-3p, hsa-miR-29b-3p, hsa-miR-128-3p, hsa-miR-29b-1-5p, hsa-miR-4514, hsa-miR-297, hsa-miR-5009-5p, hsa-miR-6739-5p, hsa-miR-6787-5p, hsa-miR-665, hsa-miR-185-5p, hsa-miR-6749-3p, hsa-miR-4421,
hsa-miR-3180-3p, hsa-miR-28-5p, hsa-miR-3925-5p, hsa-miR-8058, hsa-let-7i-5p, hsa-miR-8055, hsa-miR-208a-5p, hsa-miR-3074-5p, hsa-let-7b-3p, hsa-miR-6736-5p, hsa-miR-1247-3p, hsa-miR-513a-5p, hsa-miR-3196, hsa-miR-4522, hsa-miR-3152-5p, hsa-miR-1256, hsa-miR-6833-3p, hsa-miR-3179, hsa-miR-5591-5p, hsa-miR-663a, hsa-miR-6867-5p, hsa-miR-2278, hsa-miR-3678-3p, hsa-miR-4747-5p, hsa-miR-200a-3p,
hsa-miR-378f, hsa-miR-1245a, hsa-miR-500a-3p, hsa-miR-499a-3p, hsa-miR-3120-5p, hsa-miR-497-5p, hsa-miR-4640-5p, hsa-miR-196a-3p, hsa-miR-32-3p, hsa-miR-548az-3p, hsa-miR-1185-1-3p, hsa-miR-4723-5p

microRNA set: neuron development (GO:0048666)
